RUNDC3B (Homo sapiens): relations recorded in curated interaction databases

RUNDC3B interacts with CSNK1G1 (IntAct/BioGRID) [PMID 21900206]; CSNK1G2 (IntAct/BioGRID) [PMID 21900206, 32707033]; DYNC1I1 (IntAct/BioGRID) [PMID 21900206]; EGFR (BioGRID) [PMID 28065597]; RAB7A (BioGRID) [PMID 34432599]; RUNDC3A (IntAct/BioGRID) [PMID 28514442, 33961781]; STK3 (IntAct/BioGRID) [PMID 24255178]; VPS35 (BioGRID) [PMID 35271311].